Bcl3/NF-kappaB2 complex
Mus musculus, Gene Ontology annotations

A protein complex containing one Bcl protein and one or more copies of NF-kappaB2; formation of complexes of different stoichiometry depends on the Bcl3:NF-kappaB2 ratio, and allow Bcl3 to exert different regulatory effects on NF-kappaB2-dependent transcription.

Identifier: GO:0033257
Synonyms: Bcl3-p52 complex
Parent terms: is a I-kappaB/NF-kappaB complex
Aspect: cellular component
Evidence codes: IBA biological aspect of ancestor; IEA electronic annotation; ISO sequence orthology

Genes annotated directly (2):
- Bcl3 (B cell leukemia/lymphoma 3): part of, IBA; IEA; ISO
- Nfkb2 (nuclear factor of kappa light polypeptide gene enhancer in B cells 2, p49/p100): part of, IEA; ISO
